Organism: Homo sapiens
Source: DSigDB
Evidence: Therapeutic Target Database

Inhibitor (4):
- DRD1 (dopamine receptor D1)
- DRD3 (dopamine receptor D3)
- DRD4 (dopamine receptor D4)
- DRD5 (dopamine receptor D5)

Compound: FLUTROLINE
